Transcription factor: MITF (melanocyte inducing transcription factor)
Species: Homo sapiens
Database: ChEA3 tissue library, liver
Content: genes co-expressed with the factor in samples of this tissue

Co-expressed genes (300):
ELOVL7, KIF2A, RP11-550F7.1, SKAP2, AP000705.8, ARMC3, LIMS1, RGS6, ALOX12, ATL1, ZNF271P, RRM2P3, GRAP2, RP11-1180F24.1, NRGN, TNNC2, ZNF185, PF4, RP3-370M22.8, GLYATL1P2, INKA1, CCT6A2P, PLAAT1, TREML1, PIP4P2,
CLK3P2, CMTM5, LY6G6F, SH3BGRL, F13A1, TM6SF1, CXCR2P1, AC007906.1, DNM3, RGS10, RP11-142C4.5, GLYATL1P1, TRAPPC3L, GP6, PTCRA, PPBPP2, EFHC2, BEND2, GP9, MPL, M1AP, MPIG6B, FRMD3, MED12L, SVIP,
PRKAR2B, RP11-578F21.9, METTL21EP, CATSPER1, TMEM40, PLEKHA8P1, ACRBP, SELP, MTURN, ACCSL, ZNF365, FAM81B, RNF212B, RP11-420K14.3, ENKUR, TLR5, GP1BA, CCDC175, MAP3K7CL, H1-6, LANCL3, PDE6H, RP11-628J14.1, SCFD2, RARRES2P4,
LGALS12, PRTFDC1, SPX, ARHGAP18, TRBV28, AKAP19, FTH1P20, CD226, HACD4, MAX, GUCY1B1, DNAH12, VCL, CTD-3214H19.16, TPT1P4, GNG8, ITGA2B, RP11-142C4.4, E2F6P4, AL356053.1, MMD, ARHGAP6, STMP1, OR2B6, PTP4A2P2,
BANK1, RP11-179A10.2, GPR55, NT5C3A, CAVIN2, CYP2F2P, RPL23AP37, DDX11L1, NCBP2L, SCGB1C2, GNG11, PXT1, TRBV7-5, AGBL5, DYTN, CCT6A3P, FAM30B, PTGS1, ANKRD55, H2AC6, LY6G5C, JSRP1, VN1R110P, GLA, UIMC1,
ARMCX6, PF4V1, TUBA8, CCL5, SLC18A2, CETN4P, OR2L13, TRAPPC1, PCNP, MTPN, AP1S2, CFAP161, SMIM5, NT5C3AP1, AP003068.18, PSTPIP2, TEX9, RAB27B, GSTA6P, PPBP, UBXN11, ARPC1B, SH3TC2, P2RX1, SNAP23,
STON2, PRUNE1, DDX11L2, MARCKSL1P2, BEX3, GP5, CPNE4, MORC1, TUBB1, GP1BB, WHAMMP2, TRPC2, PCP2, RSPH14, CPNE5, PTGES3L, LOXHD1, SNN, TRAPPC2, MLH3, FAM30C, HNRNPA1P40, PGBD4P1, VEPH1, AC093616.4,
C12orf76, FKBP1C, P2RY12, PIP4K2A, PRR29, RABGAP1L, NAP1L1, MFSD1, ASS1P1, NEXN, EGF, ROPN1L, BPIFB3, DGKG, OR2B2, RP11-420K14.2, SEC14L5, CCNYL2, LSMEM1, SCLT1, DIMT1, WFDC3, CAPN11, NIPSNAP3B, SH3BGRL2,
RAB37, SLA2, DAPP1, AC006116.22, DRC7, MBNL1, LMOD3, POC1B, OXTR, ARHGEF9, MARCHF2, AF146191.1, DAMA-236L13.19, TBPL1, LY6G6D, TMEM91, ANO2, LEPROT, NAT8B, ZFAND1, SLFN14, LGALSL, TP53TG3D, GFI1B, TRPC6,
SBSPON, TRBV5-4, SCGB1C1, TRBV7-4, ITGB3, PCDHGA10, TLK1, AC097711.1, RUFY1, TTC33, CARD19, ACSBG1, SLC8A3, CABP5, ESAM, MYZAP, NT5M, AQP10, DDX11L9, KCNA3, GSTM5, TMC1, PELI2, FTH1P7, PDCD10,
BARD1, GGTA1P, VAMP7, OST4, RD3L, RSU1, CIDECP1, ARL6IP5, RAB33A, INKA2, HPSE, CCDC7, TRBV7-2, ZGLP1, PVALB, GNAZ, RGS18, RP11-578C11.2, PTGES3L-AARSD1, ZNF438, SHOC2, RP1-34B20.4, WHAMMP3, TREML3P, RP11-421K23.1,
CAPZA2, SSX2IP, PCYT1B, RP3-399J4.1, MIR1199, STX7, AP000580.1, RPA1, ZCCHC17, GRM6, H2BC21, RIT1, ASAH1, RAP2B, CYP2F1, DAB2, ITM2A, SMPD4P1, RPL23AP7, RP11-349N19.2, ZNF385D, GLYATL2, MEIS1, LY6G6E, RSPH9
